endothelial tip cell fate specification (GO:0097102)
Mus musculus, miEAA, GO Annotations indirect mature

microRNAs (6):
- mmu-miR-124-5p
- mmu-miR-1929-5p
- mmu-miR-1958
- mmu-miR-26a-5p
- mmu-miR-34a-3p
- mmu-miR-34a-5p
